Organism: Homo sapiens
Source: Enrichr library PFOCR Pathways 2023
Set type: genes read from a pathway figure of a published paper
Resource: https://pfocr.wikipathways.org/

Genes (9):
BUB3 GSK3B SMAD4 PERP ATR RAD21 MDM2 CDK7 CDK2

Set: PMC5986142 F5
Study: PMC5986142
